SSPN
Homo sapiens, miEAA, miRTarBase mature

microRNAs (28):
hsa-miR-1277-5p, hsa-miR-190a-3p, hsa-miR-1976, hsa-miR-223-5p, hsa-miR-296-3p, hsa-miR-297, hsa-miR-3173-3p, hsa-miR-3190-3p, hsa-miR-335-5p, hsa-miR-3689d, hsa-miR-378a-5p, hsa-miR-3907, hsa-miR-4719, hsa-miR-4775, hsa-miR-4779, hsa-miR-5011-5p, hsa-miR-502-5p, hsa-miR-511-3p, hsa-miR-567, hsa-miR-574-5p, hsa-miR-590-3p, hsa-miR-6077, hsa-miR-6134, hsa-miR-6851-5p, hsa-miR-6867-5p,
hsa-miR-6891-5p, hsa-miR-7-5p, hsa-miR-765
